H2803
Homo sapiens, Harmonizome dataset COSMIC Cell Line Gene Mutation Profiles

cell line derived from -666 (Catalogue of Somatic Mutations In Cancer)

Set type: cell line
Association: gene-cell line associations by mutation of gene in cell line
Measurement: gene mutation by data aggregation

Genes (303):
URB1, ZNF628, MARK4, GGT2P, CSMD3, ARL4A, KIRREL2, CPA5, ZNF257, ABCA10, TTC21A, MST1, NME1-NME2, RAB4B, HACL2, FGG, GPRASP2, RPP14, SETX, GARIN1B, UMPS, PAN2, CFAP74, ZNF725P, NUSAP1,
OXSR1, INSR, NSL1, HLA-B, CACNA2D4, RAB35, DNAH6, TMPRSS9, TLN2, HECW2, P3H3, LRRTM3, MSL1, FCAR, ROM1, TYRP1, THSD4, BICRA, COL5A3, C1QTNF9B, GPR39, RDM1, UROC1, NME2, SP100,
ERCC8, ATRIP, MTUS1, ZNF793, MED24, SH3TC2, DOCK9, ETV5, COX7B2, NCR3LG1, MIA3, CNGB1, LIG4, DHX38, LACRT, ZFP64, PDE4DIP, TSPAN1, LCE2C, PIK3CB, DDX12P, SGSM2, CFAP65, CBLC, MICA,
ABHD13, SMG7, KIAA0319L, IZUMO3, EYA2, USP34, GLS2, PFKL, XKR4, ANK1, CCDC88A, ITGA11, ADGB, OR5F1, VKORC1L1, PRODH2, KRT27, PAPOLB, C5, BMP2KL, MDN1, CYP2F1, TNFRSF21, DYSF, SLC34A2,
DUOX1, RETREG2, H2BC6, KRTAP4-11, PPRC1, ARHGEF33, UAP1L1, PIGW, RPF1, ATXN3, NOP14, PLIN4, TTN, ALDH1L1, HLA-A, CACNA1A, ITIH3, KLRK1, ULK2, HNRNPC, ADAMTSL2, CROCC, KATNB1, RPA1, DNAJC13,
OBSCN, DST, KCNH7, ZNF587, POLD1, MBOAT7, CCDC142, GCN1, ZWINT, KIAA1549, MUC4, ITGAV, EXOC2, HMGA1, KERA, RASGRP3, ATP10B, IGFALS, HNRNPCL1, PRDM8, NCOA5, C7, ODAD1, CTTN, POU6F2,
LILRA6, NOC2L, RBL2, CERKL, FRA10AC1, VDAC2, RETREG1, LIG3, YPEL5, TRIM67, SOHLH1, SLC22A11, PCDHB15, CDC37, LMNB2, ABHD17A, ZNF594, OLIG3, NOC3L, KLHL22, KIAA0586, ZDHHC11B, ANKRD36C, PARP12, ACCS,
ZNF701, MAGEC1, CEP120, FAM234A, CSMD2, L3MBTL2, NXPH2, MYBBP1A, LOXHD1, ACOT11, NALF1, LAMA1, BCOR, PGBD5, AP2A2, IFFO2, OR5D16, PIEZO1, KRTAP9-1, IGHMBP2, ODAD4, B4GALNT3, USP16, GARIN6, ANKRD34B,
OR1D5, FAM149A, EPHA10, LENEP, SELP, ARSB, MRM1, RING1, RBMXL3, KIR2DL1, TREML2, DNAH1, SNRPC, LILRB3, VWA3A, PPT1, TRPC6, RBL1, POTED, ABT1, NRP2, COL6A1, CCDC51, PRPF4, ST8SIA3,
EIF4E2, MYH9, DHX30, REV3L, DUSP26, RNASE3, TRDMT1, DIP2A, NR6A1, CNKSR3, PRKD3, ARHGEF26, ENO2, KIAA1671, KIF7, DNAH8, EPRS1, SCFD1, SUCLG1, TPBG, CDADC1, ZFHX4, FAM20C, ACBD7, DIS3L2,
SPTA1, KMT2C, PUS10, EIF3A, LNX1, PCDHA4, VCF2, DGUOK, DZANK1, HSP90B1, RBBP6, SERPINA7, PPP2R2D, VCAN, CLIP1, DLGAP1, MYT1L, TENM2, ZNF609, FCHO2, DGKH, SACS, POLQ, MPHOSPH6, OR7E24,
INGX, FLG, IRS1, HSD17B4, PANX1, GGT1, AGGF1, PDXDC1, NPC1, ADRB1, PRMT8, MAN2C1, CNTN2, HOXC6, PHF2, XRCC5, CEP128, BCL11A, RAD54L2, ASPM, APBA3, COL10A1, ZSCAN32, SECISBP2L, ANO5,
ADGRB1, ACTG1, DLGAP2
